Organism: Schizosaccharomyces pombe
Source: Gene Ontology annotations
Aspect: cellular component
Evidence codes: IBA biological aspect of ancestor; IDA direct assay; IEA electronic annotation

Genes annotated directly (2):
- tfa1: part of, IDA PMID:15182371; IDA PMID:15743411; IBA
- tfa2: part of, IDA PMID:15182371; IDA PMID:15743411; IEA; IBA

GO term: transcription factor TFIIE complex
A transcription factor which in humans consists of a complex of two alpha and two beta chains. Recruits TFIIH to the initiation complex and helps activate both RNA polymerase II and TFIIH.
Identifier: GO:0005673
Parent terms: is a RNA polymerase II transcription regulator complex; part of RNA polymerase II, holoenzyme
